microRNA set: synaptic vesicle to endosome fusion (GO:0016189)
Species: Mus musculus
Database: miEAA, GO Annotations indirect mature

microRNAs (10):
- mmu-miR-495-3p
- mmu-miR-124-3p
- mmu-miR-297a-5p
- mmu-miR-3078-5p
- mmu-miR-541-5p
- mmu-miR-1192
- mmu-miR-425-5p
- mmu-miR-742-3p
- mmu-miR-223-3p
- mmu-miR-758-3p
